# rostral paraventricular nucleus

Organism: Mus musculus (genes given as human orthologs)
Source: Harmonizome dataset Allen Brain Atlas Adult Mouse Brain Tissue Gene Expression Profiles
Set type: tissue
Association: gene-tissue associations by differential expression of gene across tissues
Measurement: gene expression by in situ hybridization

High expression (1133):
SDCBP2, NKTR, ARMCX3, LRRC18, IFNE, SERPINE1, SCTR, KDM5A, KRT8, SLMAP, RFTN1, SPINK5, CHD1, CNGA4, GNL3, CDC14A, AGA, POU2F2, TCF12, COQ4, DDX19B, SGCG, NTPCR, RASA4, ODAD4,
DNAJC11, LAD1, HORMAD2, RPL31, ADAM28, PPP1R14C, NR1D1, ALPI, PRMT1, CLEC12A, NXPE2, VAX1, PUSL1, VKORC1L1, MEMO1, CENPM, ARL4A, MUC15, TMX4, SH3YL1, AVP, MFSD2A, CHORDC1, CHIA, HAUS4,
ACVR2B, U2SURP, GPR17, SRCAP, TMT1A, TSPAN10, RBBP6, ZNF280D, ANKMY2, NPR2, KLF15, KANSL1, ZNF8, GPLD1, CFAP45, AGPAT5, SKIDA1, ATP13A4, AHCY, VIP, LEO1, ALKBH8, OR56A4, GTPBP3, QRFP,
CPSF7, ILF3, UMOD, SLC29A3, TAS2R13, TNRC6B, SLC68A1, C14orf119, SLC5A12, KLHL18, GOLT1A, MTERF3, DNAH1, SLC45A3, EMC10, ECI2, PLA2G10, MST1, KCNMB1, VIPR2, TFCP2, TRA2B, DIO2, CEBPA, PARP10,
RXFP2, CLCA2, G6PC1, SUMO3, GSX1, WDHD1, CLNK, MAPK15, MAGEL2, GALM, EFCAB5, CASP6, BRWD1, PLEKHN1, COXFA4L2, SKA1, SLC35A4, HAP1, DISP3, KCNQ1, GRM6, RMI1, IL15RA, NDUFAF8, NIPAL3,
SH2D4B, TRARG1, NOVA1, EDC4, RNPC3, MAN2C1, CNTNAP4, CAPS2, NIPSNAP1, HEATR1, ZNF462, LZTFL1, ERP44, THSD7B, INTS8, GCA, NEMP2, NPHP3, DUS3L, SLC25A38, ELF2, CD38, CERS4, PTP4A2, TRMT2A,
MANSC1, CAMSAP1, ADAT1, CAMP, RAB17, AVPR1A, MAP3K19, RNASE2, SST, CREB1, KHDRBS2, SLC22A12, SPATA7, RABL3, ATP6V1C1, CYP21A2, SRSF2, DNAAF5, PCDH9, ABCB4, FCRLA, GTF3C2, GOLGA5, RHBDD2, CYP4F22,
HESX1, UFSP1, HYOU1, LBX1, TCF3, OXT, BUB3, CST11, PRRC2B, BTLA, IGFBP1, GPR101, GPR50, CCDC82, POLE3, CSN2, SLC16A12, TMEM229A, ACADVL, CLN3, MKLN1, LIMS2, ARHGAP4, ACO1, ADAMTS12,
ISLR, SPRYD7, SYT10, BRD3, AGBL5, AADAC, LMBR1, NDUFS6, SLC33A2, ZNF691, ATP13A5, MYD88, DCXR, HNF4A, CSF1, TMPRSS6, IL4, KMT5B, ITGA8, CEP63, SCOC, MARVELD3, ZFP57, N4BP2L1, METAP2,
MRPL43, DDX31, SOX2, PSMB4, SLC33A1, ATP8A1, IL17B, TET2, ALDH16A1, EXOC3, SMCO1, BTF3L4, COQ8B, SERPINA7, BPIFA1, USP24, EXOC6, C1orf54, RPN2, PKD2L2, RNF215, CCIN, LSM12, FGFR3, MYOM3,
FSCN3, IGFBP5, EPX, PKD1L1, ME2, LTF, ARHGAP36, PAK2, SLF1, SVBP, PIK3R4, USP37, METTL22, AQP8, TIA1, PSMB8, SIGLECL1, PABPN1, YIPF6, ACTRT2, FAM20B, CACUL1, SPTSSB, REC8, TPP2,
DLK1, CDH5, KLF4, EFCAB9, ARRDC1, ANXA1, MEP1B, ALPG, LY96, GPX6, LRRC40, GRP, EDNRA, TMEM248, WDR46, ZMYM3, RAB31, MAGEH1, PLPP2, RDH10, IFT172, AKR1B10, TMEM209, COL4A5, CHMP2A,
BPIFB4, CNN2, IST1, RRP12, CCDC77, ZNF362, THBS2, ARL2BP, METTL25B, TIAL1, P2RY6, TMEM9, TSLIG2, F8, TCL1A, KIFC2, STARD4, RAB8B, COG2, RGS16, UNC45A, DNAJB9, NTS, PRPSAP1, AMY2B,
CASTOR1, CDC73, SPCS2, RBM14, MYOCD, HNRNPD, CASP4, FSCN2, GNB2, ZNF598, FTMT, RNASE9, TMPO, SLC17A9, ETV4, CDKN2A, NNAT, EFNA2, SLC51A, VASH1, DOHH, BCL2L14, PRPF18, DEGS2, C3orf52,
TCEAL7, CPLANE1, ALDH4A1, SLC5A3, DNMT1, DYNLRB1, PLEK2, SBF2, SAR1A, METTL8, ICA1L, AMHR2, PILRB, RBM5, PRPF3, TARS1, GTF2H3, RBP3, DNTT, FCGR2B, GPR171, CAPSL, PARP8, EXOSC7, GON4L,
EIF1AD, MEI1, SLC67A1, CAAP1, ELF1, TJAP1, TULP4, SAMSN1, DDX39A, EDA2R, TMEM128, LDB1, NSMCE1, MBD6, ARID3B, IGSF8, ZMYM6, FGFBP1, ITIH3, ZDHHC20, TMEM106B, REG1B, APOF, SNX33, FMO1,
AATF, SRSF1, ATE1, SP4, CAV3, SMC4, CXCL10, PECR, ELOVL3, SKIC3, HOOK2, NGB, TAS2R40, UQCRC2, FCGR2A, STIL, SELL, RNF40, MATCAP1, FOXF1, CST6, KMO, REPS1, THBS3, NAPEPLD,
RBM4, ZBP1, SUGP2, GNAS, LY86, COL4A3, PATL2, VGF, ACVRL1, CRTC3, PDIK1L, P3H3, SCARF1, GART, SLC9B1, ONECUT1, SCN9A, KLK3, TMT1B, DLEC1, DYNC2H1, SEM1, NR2F2, DONSON, ARHGAP27,
RYR3, CYB561A3, UTS2, TXNIP, KIF24, ADAMTS1, CARNS1, STK4, CTNNA3, C1D, HSPA13, ADH4, ACOXL, GJB6, CD300LD, ARR3, ATP6V1G2, CYP20A1, ANGPTL4, N4BP2L2, DEPTOR, FGF14, VTI1B, FTCD, NDUFA5,
SYNE4, NME8, FBXO10, HARS1, SLC43A1, DDX18, ALOX15, GABRQ, FAM149B1, SENP7, PRR23A, STARD3NL, SHROOM1, SCG2, SEC61A2, POLQ, RIOK3, ADGRE5, SET, REC114, GRN, GLG1, GDPD2, TBCK, SPINT1,
LCN6, GSTP1, DDX39B, TBC1D10A, PCSK1N, CCDC78, MPPED2, F2, HAUS6, MED7, DCLRE1B, RCAN1, NUBP2, DENND6A, PRKCSH, RPS15A, TNFSF13, ATG4A, CTSK, SMTN, PCNA, FAM220A, GEMIN4, COL22A1, AFF4,
GPC3, IP6K2, ERI1, VWC2, PLIN5, FKTN, TAS1R2, ECE2, GABRP, GTF3C5, PARP9, TRAFD1, RPS11, IFT74, TNRC6A, RPL19, CATSPER3, GEM, LCMT2, NUP205, RPP21, PCDHA11, MAEL, MEIG1, ERCC3,
NFRKB, GFRA1, C20orf173, MCM7, SCAMP5, CCDC180, ZNF182, CHD2, NIPAL2, ENPP6, HAS2, PSEN1, MYEF2, OR4C45, TRAM1L1, OTP, HSPG2, AMFR, LYRM2, RRM1, PARD6G, NONO, DENND1B, CYP26A1, QPCTL,
RPL35, FGB, NR5A1, XBP1, TERF1, NDOR1, CDX2, CR1L, RNF144B, BLCAP, LYPLAL1, CTLA4, MARCHF7, TMEM53, CDK4, CDK20, FKBP6, MFAP2, IFT81, UHRF1, EIF3I, CXCL13, SLC22A1, KIZ, FOXB1,
CRYL1, FRMPD2, NAA30, UCKL1, CBX7, TMEM185B, GNL3L, CCN4, MAGEB16, RGS1, LFNG, FXR2, SFPQ, IL6, MTNAP1, ESR1, UGT2B28, STK32A, TMEM68, TMEM190, NMUR2, ZDBF2, RPS6KA4, NUP88, RCN2,
PHC3, SLC25A35, CLEC1B, WDR55, ANAPC1, LCA5L, CDADC1, HEXD, MCUB, SUPV3L1, IFT70A, MYO15A, GJA8, CXADR, CYP2J2, DNAH14, DDX5, MIS12, RIC1, GPR141, BCL2L10, TMEM222, E2F1, ARL5B, SLC28A3,
MAPKAP1, GPC5, OTOF, RSPH3, CCDC39, CUL7, TLR6, MACROH2A1, CD300C, GTF2I, RGS11, KRT28, TMEM176B, UTF1, AIMP2, DCAF10, CEP120, AKR7A2, RGSL1, ABCC10, PDXK, FXYD6, BNC1, EXOSC2, CYTH2,
NRL, NOL3, ADAD1, RPS16, TMEM81, ERGIC1, PPP1R1A, RSBN1L, AWAT1, CCDC15, ZNF346, NFATC3, BBS7, PDE6H, DUSP4, SSH3, TUBGCP3, FOXC1, DLX1, LRCH2, RWDD2A, FEZF1, SPINT2, CHRM5, SNORC,
TM2D1, TMLHE, CDKN2C, MERTK, PLEKHA8, WFDC9, TRIM56, MBD3L1, TXNDC11, WDR43, DPP3, ALMS1, CFAP100, ZKSCAN3, FBP2, GRHL2, PRKD3, DERL2, GRTP1, MMP11, RPS25, SH3PXD2B, COL15A1, PPOX, IQCF5,
B4GALT4, MRGPRX2, PLSCR3, PPM1M, GPR22, SLC5A9, BTNL2, HPCAL1, GREB1, RCC1, SLC1A4, IKZF1, MARCHF8, TRMT11, MED8, NLRC3, CCL22, RPL27A, IFNAR1, CFI, CLPP, ERO1A, KLF11, FAM76B, SLC5A11,
MKRN2OS, PLA2R1, RNASET2, ADAM19, SECTM1, CTTNBP2NL, TBC1D8B, CD99L2, DRC11, SIX5, FARS2, USB1, RALGAPB, KCTD18, C3, C1GALT1, SLIT2, TMEM119, PGRMC1, SAFB, PTBP1, LHX1, TWIST2, MYOZ1, GABRR1,
TAPT1, SFXN1, LAG3, DNAI3, MNMIP1, FUCA2, OR10A2, TMUB1, FMO5, DPPA4, BCL3, DPH6, ERCC6L, SMAGP, NEURL2, PSMD4, CASKIN1, IRF1, CSNK2A1, MASP2, PRMT2, TRAPPC14, KRT14, NIPSNAP3A, GUSB,
BCL7A, CAPN7, GDF9, PEG10, ASXL3, C1GALT1C1, ART5, JMJD8, ATF3, RIPK3, GALR1, GABBR1, E2F5, ARG1, TRH, FRAT1, THAP12, ASL, TMBIM6, SAV1, RNF139, TESPA1, F10, TMPRSS11A, PCBP4,
SLC4A1, HYAL1, CELSR3, WSB1, C3orf38, OXSR1, APOBEC3B, ANGPT1, C19orf44, PHC1, ZIC4, KLHL15, EPHB3, GET1, GNL1, NALCN, NCAPD3, RP2, ENOX1, RETN, SLC39A6, NTRK2, SCARA5, MOGAT2, VANGL2,
TUBG2, IL7, VSIR, ZNF558, AGPAT1, PPAT, ITGA2B, OR1B1, DPAGT1, HYAL3, EPCAM, ZCCHC18, FASTKD4, FADS1, HOXC6, RAPGEF1, ASIC3, MECP2, HYKK, KRI1, SMC5, NLRP5, IGFBP3, ITGB7, RHBDD1,
RHOF, NAA15, COLEC11, TMEM176A, MBL2, TP53RK, SETD5, TMEM238, ZNF239, ABCD1, FAM178B, MTHFR, NOTUM, SULT1C3, STAG3, USP11, RANGAP1, ZNF605, OBSCN, CNOT10, RORB, CDH1, SLC38A9, RPS7, CCL17,
NLRC4, LIM2, INSL5, REG1A, ATAD2, EBI3, ZNF565, PTPMT1, RHBG, KIAA1328, RXFP3, ERG, ABAT, CFD, SMIM3, SURF4, MAML3, RNF183, CDH4, FAM234B, VPS11, GPR149, FOXD4, TVP23A, CIAO3,
ST7, TAF1D, SOD3, ZNF354A, PITPNM1, YWHAG, LRRC42, PYGL, ALDH6A1, LRIG1, RASSF9, SLC15A2, CALCR, SSR1, CDHR2, ANAPC4, KRCC1, LANCL1, SLC46A3, IGF2BP1, CD5L, FAM120C, DNAJB14, SAMD4B, LIMK1,
ARMCX1, FGFRL1, PCDHGA10, DERA, TARBP2, CFAP52, SLC35E4, ZNF14, USP21, SMAD2, TMED4, PISD, CPA1, TOM1, ELMO3, MACROD1, ANXA13, GRB10, SEMA4F, WDR54, PCDHGA12, ZNF799, RBBP8, LRRC45, HACL2,
NUP210, MARCKSL1, KRT15, ZNF334, STON2, FLT1, KLHL36, PTDSS2, CUTC, RPS12, DOP1A, CEP41, WIPF2, PROKR2, TRAPPC2L, BIRC3, AXL, ADHFE1, CASD1, TEAD2, MRPL32, KCNE4, UBE3A, XK, TRIL,
CCDC178, FAM193A, GRIK1, SGPP1, SCNN1A, TMEM219, LSM14A, CFAP418, SCAMP4, ZMYM5, PPP4R1, ATOH1, RS1, ADAM29, PTX4, EDNRB, ILK, SPMAP1, RPL11, GAD2, ADAM30, TRIM45, SENP1, POFUT3, WDR64,
EMP1, ARHGEF39, RAB44, TIPIN, FHAD1, TYW5, PCOLCE, MAGEB1, OFD1, FBXL4, TRIM17, RPGR, CCDC14, PARPBP, CSTPP1, CMTR1, ADH1C, EPYC, SPATA22, MYCBP2, DGKA, PSMD14, FHL1, HSD17B6, RING1,
KRTCAP2, IL13RA1, TMEM39A, DGKG, CADPS2, DISC1, MOGAT1, ASPN, ERP29, NPDC1, H2AZ2, PCSK1, C1QA, C21orf91, DMTF1, VAPB, CACNG1, NCK2, HBS1L, OR8H1, RRS1, PJA1, PTPRM, PAN3, PRPF19,
DNAJC10, CFAP54, EIF4EBP2, GRIP2, SPECC1L, KATNA1, GOLPH3L, HERC1, CLIC1, SPRY3, COMMD8, FBXL9P, HNRNPH1, ABCB7, GRHPR, GCLC, ITM2A, SERPINA1, COMT, RPL17, ADAMTS20, OSGEP, SMIM5, SLC6A19, H2BC10,
CRHR2, CDC42EP5, TMEM138, B3GNT1, DUOXA1, LIPN, UPF3B, KLK12, CCDC32, TMEM9B, CHRAC1, KMT5C, TIMP1, MTMR10, ZBTB39, CDH2, KIF16B, PLK5, DTX3L, PLCB2, ODF2L, MATN4, PAPOLG, ANKRD22, PRKRIP1,
TREM2, EARS2, SLC16A8, TMEM106C, MACROH2A2, LIN7C, ELP1, SCAF11

Low expression (470):
WASF3, UBAP1, ZAR1, NIF3L1, CDC42BPB, RTF2, ANKRD40, ITPKC, SLC25A37, TTC23, RAMAC, MIEF1, SLC7A2, PDCD10, VTI1A, YTHDF1, PLPP6, ZBTB10, CAPN1, TRAK1, TPX2, ZNF322, SLC45A4, PCDHB8, ADRA1D,
TNFSF12, BRPF1, KLF8, RANBP17, RAB23, KLHDC7A, XAF1, PINX1, NCKAP1, UBXN2B, NOL8, LATS2, SKIC2, DUSP28, AQP11, MAP1LC3A, CCNI, TTC9, CACNB4, NABP1, LARP6, GPATCH8, LOC101928220, DIRAS2, KIF17,
RRAS, ENY2, ADAMTS17, TNNC1, SMG8, RGS7BP, TUFM, TEP1, GAPDHS, DLX4, ATXN7L3, ROBO4, PSCA, POLR2J, TUSC1, ZSCAN12, TTC39B, PABPC1, CPLX3, IL27, ATP5MJ, RGS6, RRP1B, FLVCR1, SEC23IP,
FBXO41, CCNE1, DAPK3, SVIP, IDI1, ADRA2C, RNF126, EXOC2, PRM3, HECTD1, SHB, IL12B, WDFY2, KCNAB3, TEPSIN, JSRP1, PLS1, ARMC6, SYTL1, IFT20, CIPC, PANK1, STAG1, PORCN, MYPOP,
CTR9, MICU1, SLCO5A1, C6orf47, RSL24D1, DNA2, GPR155, SLC7A8, TRIAP1, JHY, KCTD15, AK3, COQ8A, CCT8L2, RPS6KA3, LGI2, HECW2, PIH1D1, GPR152, YIPF1, GANC, CSGALNACT1, PPP2R2D, SFTPA1, C8orf82,
FITM2, CERK, ARB2A, NPEPL1, ARHGAP10, ABO, FBXW9, CCDC43, TSEN54, PSMD13, INTS15, EEF1AKMT1, SYTL2, SNAP23, POLG, TTBK2, POLRMT, PLEKHO1, CCDC42, TMED7, DDX1, CCDC154, MIER1, IMPA1, ADGRF4,
CDC42SE2, ITGA7, PGS1, CDV3, GMPR2, RNF157, XPO4, TMEM243, CLTB, PEBP1, DRD3, RECQL, ZNF212, VSIG1, SLC13A4, COASY, UEVLD, BTBD10, EIF5A2, ASPRV1, IKBKG, HOXB9, KLC3, PAQR3, G0S2,
POFUT1, TIPARP, TMEM151B, C1orf216, TADA3, LRRC14B, PRSS36, INSC, NDC80, CATSPER2, POP7, ACAD11, DNM3, MAP1LC3B, TMEM69, MAP1A, GCDH, BAG5, P3H2, KCNC3, TRNAU1AP, SHLD2, KRT36, WDR91, CLTRN,
HFE, ACOX2, MLXIP, THNSL1, EPN3, EID2, CNST, KCNA1, SUN2, RUVBL1, PACRG, ZNF106, ENO1, GPR12, MAPK13, SLC37A4, DIAPH1, PMM1, MRPL49, COL5A1, ZWILCH, BUD13, CORO1B, GSTO2, ZBTB43,
HEXA, SLC24A4, SPTY2D1, FAM163A, NCBP1, MBD1, EPG5, LPCAT4, CDH19, KLK14, SLC26A4, MAGI3, KHDC4, PTGES, PTK6, UBALD2, ADAP1, SPRYD3, AIFM2, ERI2, ELOA, CEP76, LYST, RC3H1, MCHR1,
CADM3, NUMB, BNC2, CBY2, NAALADL1, PRICKLE2, ACVR1, SMIM7, POLR1F, LRP12, EBAG9, ZIK1, GAREM2, CLMP, LZTS1, LHPP, PTPRE, DUSP5, CCDC17, SURF2, DHX29, SIN3A, ADARB1, CARD19, CDYL,
SLC7A6OS, CASZ1, REL, PXMP4, ZNF787, RBM28, ATG4C, UBE2D1, VAV2, LTB, CISD1, NAXE, CCR3, PRKDC, ISM1, POLR3GL, ESF1, CLEC4D, HNRNPH2, IPPK, PPP2R3C, ZNF592, CCDC102A, SFMBT2, TGFBR3,
NOTCH1, MARK1, PAQR9, MEX3D, TRIM47, C2orf68, MAPKAPK3, ARSA, ACTR6, JAK3, ZNF469, TRIM23, LILRB4, ZC3HAV1, PYROXD1, CCR1, DOK4, MRTFA, ARHGEF28, AGPS, DAZAP2, GPR150, PMS2, TDRP, NXPE3,
ARHGEF9, KLHL12, BMPR2, NUDT19, MICOS10, KCNN3, ADAMTS7, WSB2, PPM1K, USP49, R3HCC1L, NDUFA10, CALN1, ST3GAL6, NLRP6, SORT1, ZZZ3, FLNC, VAX2, BCAS3, DHX38, SMYD3, IQGAP3, ERCC6L2, ENTPD7,
LALBA, AMPD1, TSPAN13, WTAP, TRNP1, NKIRAS1, PGAP3, VCPIP1, DDX27, ABCB6, LRP4, MRPL55, RASL10A, TBP, WARS1, FKBP8, KRT77, SLC10A3, PSPH, ZFTRAF1, TMEM107, TIPRL, RAB11B, PAX1, LRCH1,
WDR81, PIGA, TFEC, ULK4, ZC3H7B, PODN, CSNK2A2, MFAP4, SLC30A3, AGAP3, OGDHL, GNAL, CNKSR1, SCHIP1, PPP2R2C, CCDC174, MRPS33, BLTP3B, CYB5R1, IKZF2, XTBD1, MINDY2, SERTAD3, UBE2Q1, FIZ1,
PRDX5, CYP2S1, ROBO2, CNNM1, FLT4, EIF3J, TNKS2, RABGEF1, SLC36A3, SMAD1, PEX26, GOLIM4, POLR1B, THEM6, ZNF526, STAB2, SLC28A1, EPPK1, ENPP1, TATDN1, ZFAT, TNC, ABT1, PPP1CB, PLEKHD1,
ABHD12, KHDRBS3, BRAP, MYRFL, TRIM35, TBC1D31, NKAIN1, SLC25A16, B4GALNT3, CFAP69, MAP7D1, CFAP70, TAOK3, TBC1D2, DHX37, UNC50, KRTAP15-1, SEL1L, CABCOCO1, ACBD7, ZSWIM4, ZFYVE9, PSRC1, PPP3CC, RAD23A,
CES5A, PIF1, NUP62, ZBTB7A, IARS2, FBXW7, KCNJ11, ATP1A1, AMPH, SCUBE2, EIF4E2, GLT8D2, C1QTNF12, PCDHGA3, DCBLD2, INSYN1, TMEM165, NSMF, CAPN3, PTTG1
